SUMF1
Homo sapiens, miEAA, NPInter mature

microRNAs (13):
hsa-miR-152-3p, hsa-miR-29a-3p, hsa-miR-374b-3p, hsa-miR-1305, hsa-miR-1825, hsa-miR-922, hsa-miR-330-3p, hsa-miR-148a-3p, hsa-miR-128-3p, hsa-miR-421, hsa-miR-624-3p, hsa-miR-148b-3p, hsa-miR-4272
